Organism: Homo sapiens
Source: Enrichr library HuBMAP ASCTplusB augmented 2022
Set type: marker genes of a cell type
Resource: https://hubmapconsortium.github.io/ccf-asct-reporter/

Genes (105):
ABCA9, ARHGAP25, ARHGAP30, ARHGAP9, ASPA, C11orf21, C16orf54, CAMK4, CCL5, CCR5, CD160, CD180, CD2, CD226, CD247, CD28, CD3E, CD48, CD5, CD6, CD69, CD84, CD8A, CD96, CERKL,
CST7, CTSW, CXCR6, CYTH4, EOMES, EVI2A, FASLG, FCRL3, FCRL6, FGD2, FILIP1, GAB3, GBP4, GBP5, GIMAP1, GNLY, GZMA, GZMB, GZMH, GZMK, GZMM, HLA-DOA, HLA-DPB1, IKZF3, IL16,
IL2RB, IL7R, IPCEF1, ITGA1, ITGAE, ITK, KLRB1, KLRD1, LAIR1, LCK, LILRB1, MYO1F, NCAM1, NKG7, NLRC3, P2RY10, PARVG, PDE1B, PLCB2, PRF1, PTGDR, PTPN22, PTPN7, PTPRC, PYHIN1,
RASAL3, RASGRP1, SAMD3, SCIMP, SCML4, SH2D1A, SIRPG, SLAMF1, SLAMF6, SLAMF7, SNX20, SP140, ST8SIA4, TAGAP, TASL, TBX21, THEMIS, TIGIT, TMEM71, TNFSF8, TRAC, TRAF3IP3, TRBC1, TRBC2, TRDC,
TRGC2, UBASH3A, VAV1, ZMAT1, ZNF831

Gene list: Eomes Low Liver NK cell - Liver
